Organism: Danio rerio
Source: FishEnrichr library Phenotype GeneRIF
Set type: genes linked to the term through PubMed papers that mention both

Genes (12):
brd2a fgf16 klf8 met mt2 mtbl ogg1 pax6a pcdh19 shha stmn4 tp53

Set: cell proliferation in midbrain
